# Motor neuron, Brain

Organism: Homo sapiens
Source: CellMarker 2.0
Tissue: Brain
Condition: normal

Marker genes (7):
- ACHE (acetylcholinesterase (Yt blood group)): experiment (PMID 34767750)
- ALDH1A2 (aldehyde dehydrogenase 1 family member A2): experiment (PMID 34767750)
- CHAT (choline O-acetyltransferase): experiment (PMID 34767750)
- MNX1 (motor neuron and pancreas homeobox 1): experiment (PMID 34767750)
- PRPH (peripherin): experiment (PMID 34767750)
- SLC18A3 (solute carrier family 18 member A3): experiment (PMID 34767750)
- SLC5A7 (solute carrier family 5 member 7): experiment (PMID 34767750)

Cell Ontology: CL:0000100
Papers: Single-cell transcriptomics identifies master regulators of neurodegeneration in SOD1 ALS iPSC-derived motor neurons. Stem cell reports 2021 (PMID 34767750)
